# GOBP_CELLULAR_RESPONSE_TO_ACID_CHEMICAL

Organism: Mus musculus
Source: MSigDB 2026.2.Mm, GO biological process

cellular response to acid chemical

Members (205):
Mir101b, Rptor, Mirlet7f-2, Gclm, Mat2a, Mir543, Mir495, Sesn2, Mir203, Xbp1, Mir3072, Grin2a, Plec, Hpca, Mir421, Mir369, Mir103-2, Mir466g, Fyn, Glra1, Mir669f, Mir92-1, Mir30a, Mmp3, Mir544,
Zeb1, Lamtor3, Atp6v0d1, Cyba, Mtor, Capn2, Mir1894, Nfe2l2, Agap2, Mir1983, Lamtor4, Mir192, Mir183, Mirlet7a-1, Pik3ca, Mir872, Grin3b, Mir224, Hnf1a, Mir216b, Ubr2, Mir378a, Mir654, Mir24-2, Hsf1,
Cpeb4, Atp6v1a, Lamtor2, Atp6v1d, Mir200b, Mir155, Mir451a, Aqp2, Mir145a, Sipa1, Sh3bp4, Ep300, Mir103-1, Nsmf, Mir27a, Mir429, Mir487b, Mir708, Amigo1, Lmnb1, Mir377, Dnmt1, Mir674, Mir101a, Mir466f-3,
Ass1, Mir154, Mir455, Cdh1, Mir15a, Lamtor1, Mir214, Mir193a, Mir222, Mir666, Col4a6, Bcl2l1, Mir151, Rraga, Col1a1, Mir466f-1, Mir486, Mir351, Rbx1, Mir130a, Stambpl1, Atp6ap1, Pkd2, Col1a2, Avpr1a,
Mir30e, Col3a1, Prmt1, Mir92b, Col4a1, Mir191, Six1, Gclc, Mir466i, Dnmt3a, Cpeb1, Neurl1a, Mir376c, Mir669c, Mir23a, Mir425, Mir762, Mir34a, Mir22, Mir134, Grin2d, Pdgfc, Rragb, Klhl22, Lars1,
Rragd, Mir539, Mir496a, Tnf, Cul3, Col6a1, Mir1224, Samtor, Glra2, Mir466h, Mir346, Klf2, Cpeb3, Pdgfra, Nprl2, Slc38a9, Gria2, Mir200c, Mir376a, Mir194-1, Mir466j, Mir199a-2, Mirlet7d, Sesn3, Castor1,
Mirlet7f-1, Slc7a5, Mir466f-2, Ipo5, Col16a1, Atp7a, Prkn, Mir221, Cybb, Ntrk2, Mir379, Mir107, Mir31, Socs1, Mmp2, Sesn1, Mir676, Vegfa, Mir382, Mir217, Egfr, Lamtor5, Mir122, Mir365-2, Mir1948,
Spaar, Col5a2, Mir150, Mir92-2, Atp6v1e1, Hmgcs2, Mir29c, Ubr1, Mir137, Dnmt3b, Mir194-2, Atp6v0c, Castor2, Pdgfd, Mirlet7i, Mir409, Mir466f-4, Mir342, Mir99a, Mir376b, Mir30d, Mir15b, Mir301, Mir199a-1, Mirlet7a-2,
Mir365-1, Glra3, Mir802, Cebpb, Mir667

Exact source: GO:0071229
